Organism: Gallus gallus
Source: Gene Ontology annotations
Aspect: molecular function
Evidence codes: IEA electronic annotation

Genes annotated directly (1):
- AOC1: enables, IEA

GO term: histamine oxidase activity
Catalysis of the reaction: H2O + histamine + O2 = H2O2 + imidazole-4-acetaldehyde + NH4+.
Identifier: GO:0052598
Synonyms: 1H-Imidazole-4-ethanamine oxidase activity; 1H-Imidazole-4-ethanamine:oxygen oxidoreductase (deaminating) activity; histamine:oxygen oxidoreductase (deaminating) activity
Parent terms: is a diamine oxidase activity
